Organism: Rattus norvegicus
Source: Reactome, Enrichment Map gene sets
Note: members projected from human orthologs

Genes (11):
- Pik3cg (phosphatidylinositol-4,5-bisphosphate 3-kinase, catalytic subunit gamma)
- Pik3cb (phosphatidylinositol-4,5-bisphosphate 3-kinase, catalytic subunit beta)
- Pik3r1 (phosphoinositide-3-kinase regulatory subunit 1)
- Pik3ca (phosphatidylinositol-4,5-bisphosphate 3-kinase, catalytic subunit alpha)
- Pik3r6 (phosphoinositide-3-kinase, regulatory subunit 6)
- Pik3r5 (phosphoinositide-3-kinase, regulatory subunit 5)
- Icos (inducible T-cell co-stimulator)
- Icoslg (inducible T-cell co-stimulator ligand)
- Pik3r3 (phosphoinositide-3-kinase regulatory subunit 3)
- Pik3cd (phosphatidylinositol-4,5-bisphosphate 3-kinase, catalytic subunit delta)
- Pik3r2 (phosphoinositide-3-kinase regulatory subunit 2)

Pathway: ICOS co-stimulation
Identifier: 10185377
